Organism: Homo sapiens
Source: miEAA, miRPathDB WikiPathways mature

microRNAs (90):
hsa-miR-6846-3p, hsa-miR-15b-5p, hsa-miR-200b-3p, hsa-miR-196b-5p, hsa-miR-208a-3p, hsa-miR-203a-5p, hsa-miR-33b-3p, hsa-miR-134-5p, hsa-miR-6886-3p, hsa-miR-7161-3p, hsa-miR-155-5p, hsa-miR-519e-3p, hsa-miR-125b-5p, hsa-miR-4718, hsa-miR-663a, hsa-miR-28-5p, hsa-miR-425-3p, hsa-miR-125a-5p, hsa-miR-4508, hsa-miR-195-5p, hsa-miR-185-3p, hsa-miR-550a-3p, hsa-miR-1825, hsa-miR-4773, hsa-miR-16-5p,
hsa-miR-1908-5p, hsa-miR-106a-5p, hsa-miR-15a-5p, hsa-miR-509-3-5p, hsa-miR-4281, hsa-miR-132-3p, hsa-miR-6512-5p, hsa-miR-625-3p, hsa-miR-138-5p, hsa-miR-100-5p, hsa-miR-27a-5p, hsa-miR-106b-5p, hsa-miR-938, hsa-miR-34a-5p, hsa-miR-499a-5p, hsa-miR-654-3p, hsa-miR-6733-3p, hsa-miR-27a-3p, hsa-miR-7114-3p, hsa-miR-452-5p, hsa-miR-494-3p, hsa-miR-3659, hsa-miR-497-5p, hsa-miR-199a-5p, hsa-miR-6787-5p,
hsa-miR-3605-5p, hsa-miR-200c-3p, hsa-miR-449b-5p, hsa-miR-197-5p, hsa-miR-1537-5p, hsa-miR-509-5p, hsa-miR-4700-3p, hsa-miR-19a-3p, hsa-miR-668-3p, hsa-miR-378a-3p, hsa-miR-30a-5p, hsa-miR-323a-3p, hsa-miR-5003-5p, hsa-miR-4703-3p, hsa-miR-584-5p, hsa-miR-3616-3p, hsa-miR-3132, hsa-miR-30c-5p, hsa-miR-583, hsa-miR-146b-5p, hsa-miR-4328, hsa-miR-3936, hsa-miR-1180-5p, hsa-miR-143-3p, hsa-miR-455-5p,
hsa-miR-451a, hsa-miR-146a-5p, hsa-miR-4418, hsa-miR-708-5p, hsa-miR-4698, hsa-miR-6802-5p, hsa-miR-5579-5p, hsa-miR-4689, hsa-miR-203a-3p, hsa-miR-22-3p, hsa-miR-4999-5p, hsa-miR-98-5p, hsa-miR-214-3p, hsa-miR-449a, hsa-miR-515-3p

microRNA set: Apoptosis-related network due to altered Notch3 in ovarian cancer
